Relations of Homo sapiens PRKD2 in curated interaction databases, through Pathway Commons

PRKD2 interacts with ABCC2 (BioGRID) [PMID 30652415]; ACOT7 (IntAct/BioGRID) [PMID 32707033]; ACSBG2 (BioGRID) [PMID 30652415]; ADAMTS7 (BioGRID) [PMID 30652415]; AEBP1 (BioGRID) [PMID 30652415]; AGAP1 (BioGRID) [PMID 30652415]; AGAP11 (BioGRID) [PMID 30652415]; AGAP4 (BioGRID) [PMID 30652415]; AGAP5 (BioGRID) [PMID 30652415]; AGAP6 (BioGRID) [PMID 30652415]; AGAP9 (BioGRID) [PMID 30652415]; AHCY (IntAct/BioGRID) [PMID 32707033]; AIFM1 (BioGRID) [PMID 30652415]; ALB (BioGRID) [PMID 30652415]; ALDH2 (IntAct/BioGRID) [PMID 32707033]; ANXA5 (IntAct/BioGRID) [PMID 32707033]; APBA1 (BioGRID) [PMID 33961781]; ARFIP1 (IntAct) [PMID 23695357]; ARHGDIA (IntAct/BioGRID) [PMID 32707033]; ARHGEF7 (BioGRID) [PMID 30652415]; ARPC5 (IntAct/BioGRID) [PMID 28514442, 33961781]; ASPG (BioGRID) [PMID 30652415]; ATG16L1 (BioGRID) [PMID 30196744]; ATOSA (BIND) [PMID 15231748]; ATXN2L (BioGRID) [PMID 30652415].
PRKD2 interacts with BAP1 (BioGRID) [PMID 32509391]; BASP1 (IntAct/BioGRID) [PMID 32707033]; BIRC3 (BioGRID) [PMID 30948266]; BRD1 (BioGRID) [PMID 31753913]; BRINP2 (BioGRID) [PMID 33961781]; C2orf80 (BioGRID) [PMID 30652415]; CALD1 (BioGRID) [PMID 30652415]; CAMK2G (BioGRID) [PMID 30652415]; CASK (BIND/IntAct/BioGRID) [PMID 15231748]; CBR1 (IntAct/BioGRID) [PMID 32707033]; CDHR4 (BioGRID) [PMID 33961781]; CDK10 (IntAct/BioGRID) [PMID 26496610]; CFTR (IntAct) [PMID 26618866]; CHM (IntAct) [PMID 19615732]; CORO1B (BioGRID) [PMID 30652415]; CRACD (BioGRID) [PMID 30652415]; CSNK1A1 (IntAct) [PMID 17962809]; CSNK1E (IntAct) [PMID 17962809]; CTNND1 (BioGRID) [PMID 30652415]; CUL3 (BioGRID) [PMID 35563538]; CUL9 (BioGRID) [PMID 30652415]; DBT (BioGRID) [PMID 30652415]; DCDC2C (BioGRID) [PMID 30652415]; DMTN (BioGRID) [PMID 30652415]; DNAJA2 (BioGRID) [PMID 33961781].
PRKD2 interacts with DOCK5 (IntAct/BioGRID) [PMID 28514442, 33961781]; DOT1L (BioGRID) [PMID 33961781]; DRC3 (BioGRID) [PMID 33961781]; DST (BIND/IntAct/BioGRID) [PMID 15231748]; DZIP1L (BioGRID) [PMID 30652415]; EEF1A1 (BioGRID) [PMID 30652415]; EEF1A2 (BioGRID) [PMID 30652415]; EEF1AKMT3 (BioGRID) [PMID 33961781]; EIF5A (IntAct/BioGRID) [PMID 32707033]; ELAVL1 (BioGRID) [PMID 30652415]; ELMOD1 (BioGRID) [PMID 30652415]; ENPP6 (BioGRID) [PMID 30652415]; EPHA7 (BioGRID) [PMID 33961781]; ESD (IntAct/BioGRID) [PMID 32707033]; ETFA (IntAct/BioGRID) [PMID 32707033]; EZR (IntAct/BioGRID) [PMID 32707033]; FAM50A (BioGRID) [PMID 30652415]; FAM98B (BioGRID) [PMID 30652415]; FCGR3A (BioGRID) [PMID 33961781]; FCN3 (BioGRID) [PMID 33961781]; FKBP4 (IntAct/BioGRID) [PMID 32707033]; FNDC10 (BioGRID) [PMID 30652415]; FOXRED2 (BioGRID) [PMID 33961781]; FREM3 (BioGRID) [PMID 30652415]; FXR1 (BioGRID) [PMID 30652415].
PRKD2 interacts with G3BP1 (BioGRID) [PMID 30652415]; GABARAPL1 (BioGRID) [PMID 30652415]; GART (BioGRID) [PMID 30652415]; GATD3 (BioGRID) [PMID 30652415]; GDI2 (IntAct/BioGRID) [PMID 32707033]; GDPD5 (BioGRID) [PMID 33961781]; GIGYF2 (BioGRID) [PMID 30652415]; GLCE (BioGRID) [PMID 30652415]; GLO1 (IntAct/BioGRID) [PMID 32707033]; GLRX3 (BIND/IntAct/BioGRID) [PMID 15231748, 32707033]; GML (IntAct/BioGRID) [PMID 28514442, 33961781]; GORASP1 (IntAct/BioGRID) [PMID 15231748]; GOT2 (IntAct/BioGRID) [PMID 32707033]; GRIP1 (IntAct/BioGRID) [PMID 15231748]; HDAC4 (BioGRID) [PMID 27684187]; HDAC5 (BioGRID) [PMID 21081666, 33519497]; HDAC7 (IntAct/BioGRID/HPRD) [PMID 15623513, 17962809]; HEY1 (BIND/IntAct/BioGRID) [PMID 15231748]; HINT1 (IntAct/BioGRID) [PMID 32707033]; HMMR (BioGRID) [PMID 30652415]; HNRNPA2B1 (BioGRID) [PMID 30652415]; HNRNPF (BioGRID) [PMID 30652415]; HNRNPH1 (BioGRID) [PMID 30652415]; HNRNPH2 (BioGRID) [PMID 30652415]; HOXA3 (BioGRID) [PMID 30652415].
PRKD2 interacts with HPRT1 (IntAct/BioGRID) [PMID 32707033]; HSP90AA1 (BioGRID) [PMID 22939624]; HSP90AB1 (IntAct) [PMID 22939624]; HSPA9 (BioGRID) [PMID 30652415]; IDH3G (BioGRID) [PMID 36736316]; IFNAR1 (BioGRID) [PMID 21173164]; IGLL1 (BioGRID) [PMID 30652415]; IL13RA2 (IntAct/BioGRID) [PMID 28514442, 33961781]; IL25 (BioGRID) [PMID 33961781]; INPP1 (BioGRID) [PMID 30652415]; KALRN (BIND) [PMID 15231748]; KCNA1 (BioGRID) [PMID 30652415]; KCNAB2 (BioGRID) [PMID 30652415]; KYAT3 (BioGRID) [PMID 30652415]; LDHD (BioGRID) [PMID 30652415]; LIG1 (BioGRID) [PMID 30652415]; LMOD1 (BioGRID) [PMID 30652415]; LNPEP (BIND) [PMID 15231748]; LONRF1 (BioGRID) [PMID 30652415]; LPCAT3 (BioGRID) [PMID 30652415]; LRRC27 (BioGRID) [PMID 30652415]; LSM12 (BioGRID) [PMID 30652415]; LY86 (BioGRID) [PMID 33961781]; LYZ (BioGRID) [PMID 30652415]; MAP1B (BioGRID) [PMID 30652415].
PRKD2 interacts with MCF2L (BioGRID) [PMID 30652415]; MDH1 (IntAct/BioGRID) [PMID 32707033]; MDH2 (IntAct/BioGRID) [PMID 32707033]; MEFV (BioGRID) [PMID 30652415]; MGARP (BioGRID) [PMID 33961781]; MINDY2 (BioGRID) [PMID 30652415]; MSN (IntAct/BioGRID) [PMID 32707033]; MTF2 (BIND/IntAct/BioGRID) [PMID 15231748]; MYH14 (BioGRID) [PMID 30652415]; MYH9 (IntAct/BioGRID) [PMID 22909819, 30652415]; MYLK (BIND) [PMID 15231748]; MYO10 (BioGRID) [PMID 30652415]; NCBP3 (BioGRID) [PMID 30652415]; NGDN (IntAct/BioGRID) [PMID 26496610]; NGRN (IntAct/BioGRID) [PMID 26496610]; NHERF2 (BioGRID) [PMID 33961781]; NOSTRIN (BioGRID) [PMID 30652415]; NR1I3 (BioGRID) [PMID 30652415]; NTRK1 (BioGRID) [PMID 25921289]; NXPH3 (BioGRID) [PMID 33961781]; OAZ3 (BioGRID) [PMID 30652415]; OPALIN (BioGRID) [PMID 33961781]; OXLD1 (BioGRID) [PMID 30652415]; P4HB (IntAct/BioGRID) [PMID 32707033]; PAAF1 (BioGRID) [PMID 30652415].
PRKD2 interacts with PALM2AKAP2 (BioGRID) [PMID 30652415]; PARK7 (IntAct/BioGRID) [PMID 32707033]; PCNA (IntAct/BioGRID) [PMID 32707033]; PCNX2 (BioGRID) [PMID 30652415]; PDCD5 (IntAct/BioGRID) [PMID 32707033]; PDLIM7 (BIND/IntAct/BioGRID) [PMID 15231748]; PDXK (BioGRID) [PMID 30652415]; PEBP1 (IntAct/BioGRID) [PMID 32707033]; PFDN1 (IntAct/BioGRID) [PMID 21900206]; PGD (IntAct/BioGRID) [PMID 32707033]; PGK1 (IntAct/BioGRID) [PMID 32707033]; PHYHIP (IntAct/BioGRID) [PMID 26186194, 28514442, 33961781]; PI4KB (BIND) [PMID 16100512]; PLA2G10 (IntAct/BioGRID) [PMID 28514442, 33961781]; PLEKHA4 (BioGRID) [PMID 31091453]; PLEKHJ1 (BioGRID) [PMID 33961781]; PLIN4 (BioGRID) [PMID 30652415]; PPIB (IntAct/BioGRID) [PMID 32707033]; PPP2R2B (BioGRID) [PMID 33961781]; PRDX6 (IntAct/BioGRID) [PMID 32707033]; PRKD1 (BioGRID) [PMID 33961781, 35271311]; PRKD3 (IntAct/BioGRID) [PMID 26496610, 32707033, 33961781, 35271311]; PRKN (BioGRID) [PMID 35256949]; PRPF40A (BioGRID) [PMID 35271311]; PSG3 (IntAct/BioGRID) [PMID 15231748].
PRKD2 interacts with PSME3 (IntAct/BioGRID) [PMID 32707033]; PTPN3 (BIND/IntAct/BioGRID) [PMID 15231748, 28675297]; QNG1 (BioGRID) [PMID 33961781]; RAE1 (BioGRID) [PMID 19615732]; RARB (BIND/IntAct/BioGRID) [PMID 15231748]; RBM25 (BioGRID) [PMID 35271311]; RDX (IntAct/BioGRID) [PMID 32707033]; RFFL (IntAct/BioGRID) [PMID 26186194, 28514442, 33961781]; RGS12 (BioGRID) [PMID 30652415]; RHBDD2 (BioGRID) [PMID 30652415]; RHOB (BioGRID) [PMID 30652415]; ROBO2 (BioGRID) [PMID 30652415]; RPL3L (BioGRID) [PMID 30652415]; RRBP1 (BIND/IntAct/BioGRID) [PMID 15231748]; RSPH14 (BioGRID) [PMID 33961781]; RTN4 (BioGRID) [PMID 30652415]; RWDD4 (BioGRID) [PMID 30652415]; RXRA (BIND/IntAct/BioGRID) [PMID 15231748]; SAMM50 (BioGRID) [PMID 30652415]; SAYSD1 (BioGRID) [PMID 30652415]; SEC23IP (IntAct/BioGRID) [PMID 26496610]; SHMT2 (IntAct/BioGRID) [PMID 32707033]; SIN3B (BioGRID) [PMID 30652415]; SKP2 (IntAct/BioGRID) [PMID 28514442, 33961781]; SLC16A8 (BioGRID) [PMID 30652415].
PRKD2 interacts with SLC4A3 (BioGRID) [PMID 30652415]; SNRNP70 (IntAct/BioGRID) [PMID 15231748]; SNX27 (BioGRID) [PMID 34315543]; SNX33 (BioGRID) [PMID 36736316]; SOCS7 (BioGRID) [PMID 33961781]; SPATA6 (BioGRID) [PMID 30652415]; SPCS3 (BioGRID) [PMID 33961781]; SPRTN (BioGRID) [PMID 33567341]; ST8SIA4 (IntAct/BioGRID) [PMID 28514442, 33961781]; STING1 (IntAct) [PMID 29251827]; SUB1 (BioGRID) [PMID 35271311]; SYT2 (IntAct) [PMID 22909819]; TACR3 (BioGRID) [PMID 33961781]; TAF15 (BioGRID) [PMID 30652415]; TERT (BioGRID) [PMID 33961781]; TGOLN2 (HPRD) [PMID 14743217]; TJP1 (BioGRID) [PMID 30652415]; TKT (IntAct/BioGRID) [PMID 32707033]; TLE2 (BioGRID) [PMID 30652415]; TLE4 (BioGRID) [PMID 30652415]; TLE5 (BioGRID) [PMID 30652415]; TMA7 (BioGRID) [PMID 30652415]; TMEM59 (BioGRID) [PMID 30652415]; TMEM9B (BioGRID) [PMID 33961781]; TMSB10 (IntAct/BioGRID) [PMID 32707033].
PRKD2 interacts with TNFSF8 (BioGRID) [PMID 33961781]; TOP3B (BioGRID) [PMID 35748872]; TPSB2 (IntAct/BioGRID) [PMID 28514442, 33961781]; TRIM28 (BioGRID) [PMID 29955894]; TRIM40 (BioGRID) [PMID 30652415]; TRIM67 (BioGRID) [PMID 36215168]; TSC22D4 (IntAct/BioGRID) [PMID 26186194, 28514442, 33961781]; TUBG1 (BioGRID) [PMID 30018032]; TXNDC5 (IntAct/BioGRID) [PMID 32707033]; TYR (BioGRID) [PMID 30652415]; TYRL (BioGRID) [PMID 30652415]; UBA1 (IntAct/BioGRID) [PMID 32707033]; UBQLN1 (BioGRID) [PMID 30652415]; UBR5 (BioGRID) [PMID 30652415]; UBXN6 (BioGRID) [PMID 33961781]; UGT2B10 (BioGRID) [PMID 30652415]; UGT2B11 (BioGRID) [PMID 30652415]; UGT2B28 (BioGRID) [PMID 30652415]; UPK2 (BioGRID) [PMID 33961781]; USO1 (BioGRID) [PMID 30652415]; UTY (BioGRID) [PMID 30652415]; VIPAS39 (BioGRID) [PMID 33961781]; VIPR1 (BioGRID) [PMID 33961781]; VPS26C (IntAct) [PMID 35914814]; VPS33B (BioGRID) [PMID 33961781].
PRKD2 interacts with VSIG4 (BioGRID) [PMID 33961781]; WDR19 (BioGRID) [PMID 30652415]; XPO1 (IntAct/BioGRID) [PMID 17962809, 26673895]; YWHAH (IntAct/BioGRID) [PMID 17962809, 28514442, 33961781]; YWHAQ (IntAct/BioGRID) [PMID 26496610]; YWHAZ (BioGRID) [PMID 35271311]; ZDBF2 (BioGRID) [PMID 30652415]; ZG16B (IntAct) [PMID 22909819]; ZKSCAN5 (BioGRID) [PMID 30652415]; ZNF552 (BioGRID) [PMID 30652415]; ZNF777 (BioGRID) [PMID 33961781].